Organism: Homo sapiens
Source: Enrichr library BioPlex 2017
Set type: proteins that physically interact with the named protein or belong to its complex
Resource: http://bioplex.hms.harvard.edu/

Genes (41):
BAG1, C1QBP, CHCHD2, DAP3, DHX57, EIF2B1, FAF1, GPN3, H1-2, H1-6, LARP1, LBR, LSM14B, MRPS31, MRPS9, NOL12, NOP16, PARP12, PHF10, PPAN-P2RY11, PRDM10, RBM23, RNF41, RPL26L1, RPL3,
RPL36AL, RPL7A, RPLP0, RPS15, RPS16, RPS17, RPS27A, RPS3, RPS3A, SUPV3L1, YBX1, YBX3, ZCCHC9, ZFP91, ZNF579, ZNF638

Gene set: BHLHA15
